Organism: Homo sapiens
Source: Enrichr library Virus-Host PPI P-HIPSTer 2020
Set type: human proteins that interact, or are predicted to interact, with a virus or viral protein
Resource: http://phipster.org/

Genes (12):
- BAG3 (BAG cochaperone 3)
- GRB2 (growth factor receptor bound protein 2)
- SFN (stratifin)
- SRC (SRC proto-oncogene, non-receptor tyrosine kinase)
- STAT1 (signal transducer and activator of transcription 1)
- STAT3 (signal transducer and activator of transcription 3)
- YWHAB (tyrosine 3-monooxygenase/tryptophan 5-monooxygenase activation protein beta)
- YWHAE (tyrosine 3-monooxygenase/tryptophan 5-monooxygenase activation protein epsilon)
- YWHAG (tyrosine 3-monooxygenase/tryptophan 5-monooxygenase activation protein gamma)
- YWHAH (tyrosine 3-monooxygenase/tryptophan 5-monooxygenase activation protein eta)
- YWHAQ (tyrosine 3-monooxygenase/tryptophan 5-monooxygenase activation protein theta)
- YWHAZ (tyrosine 3-monooxygenase/tryptophan 5-monooxygenase activation protein zeta)

Set: Human papillomavirus type 129 E6 (gene: E6)
